# postsynaptic early endosome (GO:0098842)

Organism: Homo sapiens
Source: miEAA, GO Annotations indirect mature

microRNAs (6):
hsa-miR-130b-3p hsa-miR-451a hsa-miR-18a-5p hsa-miR-101-3p hsa-miR-33a-5p hsa-miR-130a-3p
